GW856795X
Homo sapiens, Probes & Drugs

Targets (7):
- RET (ret proto-oncogene): inhibitor; biochemical pActivity 6.2
- TGFBR2 (transforming growth factor beta receptor 2): inhibitor; biochemical pActivity 6.15
- RIPK3 (receptor interacting serine/threonine kinase 3): inhibitor; biochemical pActivity 6.72
- RIPK2 (receptor interacting serine/threonine kinase 2): inhibitor; biochemical pActivity 7.28
- FYN (FYN proto-oncogene, Src family tyrosine kinase): inhibitor; biochemical pActivity 6.02
- EPHA1 (EPH receptor A1): inhibitor; biochemical pActivity 6.35
- EPHB3 (EPH receptor B3): inhibitor; biochemical pActivity 5.84
